Relations of Homo sapiens IDE in curated interaction databases, through Pathway Commons

IDE interacts with ACVR2A (IntAct/BioGRID) [PMID 32707033]; AHCY (BioGRID) [PMID 35831314]; AIFM1 (BioGRID) [PMID 35831314]; AMPD2 (BioGRID) [PMID 33961781]; APP (IntAct/HPRD) [PMID 9830016, 32814053]; AR (BioGRID/HPRD) [PMID 8051160]; ARFIP1 (BioGRID) [PMID 22863883]; ARSG (IntAct/BioGRID) [PMID 28514442, 33961781]; ATP5F1A (BioGRID) [PMID 27499296]; ATP6V1C1 (BioGRID) [PMID 22863883]; BIRC3 (BioGRID) [PMID 30948266]; BRSK1 (IntAct/BioGRID) [PMID 32707033]; C15orf48 (BioGRID) [PMID 27499296]; C19orf25 (BioGRID) [PMID 33961781]; C3orf62 (IntAct) [PMID 35016035]; C8A (BioGRID) [PMID 33961781]; CACNB4 (BioGRID) [PMID 33961781]; CAPZB (BioGRID) [PMID 35271311]; CARMIL1 (BioGRID) [PMID 35831314]; CARS1 (BioGRID) [PMID 22863883]; CCL23 (IntAct/BioGRID) [PMID 28514442, 33961781]; CCL3 (IntAct) [PMID 20959807]; CCL3L1 (BioGRID) [PMID 33961781]; CCL3L3 (BioGRID) [PMID 33961781]; CCL4 (IntAct) [PMID 20959807].
IDE interacts with CD5 (BioGRID) [PMID 33961781]; CDKL3 (IntAct/BioGRID) [PMID 32707033]; CFTR (IntAct) [PMID 36012204]; CHCHD1 (BioGRID) [PMID 27499296]; CHCHD2 (BioGRID) [PMID 27499296]; CHKA (BioGRID) [PMID 33961781]; CISD3 (BioGRID) [PMID 27499296]; CLPP (BioGRID) [PMID 31056398, 32628020]; COMT (BioGRID) [PMID 35831314]; COQ7 (BioGRID) [PMID 27499296]; COQ9 (BioGRID) [PMID 27499296]; CTTN (BioGRID) [PMID 22863883]; CUL4A (BioGRID) [PMID 32235678]; DCANP1 (BioGRID) [PMID 33961781]; DCP2 (BioGRID) [PMID 24778252]; DDX1 (BioGRID) [PMID 35831314]; DDX6 (BioGRID) [PMID 35831314]; DEFB1 (IntAct/BioGRID) [PMID 28514442]; DEFB107A (BioGRID) [PMID 33961781]; DEFB107B (BioGRID) [PMID 33961781]; DKK4 (IntAct/BioGRID) [PMID 28514442]; DLK2 (BioGRID) [PMID 33961781]; DOHH (IntAct/BioGRID) [PMID 26186194, 28514442, 33961781]; DUX4 (IntAct/BioGRID) [PMID 26816005]; ECI2 (BioGRID) [PMID 27499296].
IDE interacts with EGFL6 (IntAct/BioGRID) [PMID 28514442]; ELAVL1 (BioGRID) [PMID 35831314]; EPS8L1 (BioGRID) [PMID 33961781]; ESR2 (BioGRID) [PMID 29509190]; EYA2 (BioGRID) [PMID 27432908]; FAM136A (BioGRID) [PMID 27499296]; FAM163B (BioGRID) [PMID 33961781]; FAM98B (BioGRID) [PMID 26344197]; FASTKD5 (BioGRID) [PMID 32877691]; FKBP5 (BioGRID) [PMID 35831314]; FOXE1 (BioGRID) [PMID 33961781]; GADD45GIP1 (BioGRID) [PMID 33961781]; GALP (BioGRID) [PMID 33961781]; GATA6 (BioGRID) [PMID 33961781]; GCG (IntAct/DIP) [PMID 17051221]; GFAP (BioGRID) [PMID 33961781]; GLB1 (BioGRID) [PMID 35831314]; GPAM (BioGRID) [PMID 27499296]; GSPT1 (BioGRID) [PMID 22863883]; GSPT2 (BioGRID) [PMID 22863883]; H2AC4 (IntAct/BioGRID) [PMID 30021884]; H2AC8 (IntAct/BioGRID) [PMID 30021884]; HLA-DPB1 (IntAct/BioGRID) [PMID 28514442, 33961781]; HNRNPAB (BioGRID) [PMID 35831314]; HNRNPL (BioGRID) [PMID 28611215].
IDE interacts with HOXC8 (BioGRID) [PMID 33961781]; HOXC9 (IntAct/BioGRID) [PMID 26186194, 28514442, 33961781]; HS6ST3 (BioGRID) [PMID 33961781]; HSPA8 (BioGRID) [PMID 32687490]; HYLS1 (IntAct/BioGRID) [PMID 26186194, 28514442, 33961781]; IAPP (IntAct/DIP) [PMID 17051221]; IBSP (BioGRID) [PMID 33961781]; IFIH1 (IntAct/BioGRID) [PMID 21903422]; IGF1 (BioGRID/HPRD) [PMID 1733942]; IGF2 (BioGRID/HPRD) [PMID 1733942]; IKBKG (IntAct/BioGRID) [PMID 30561431]; ILDR1 (BioGRID) [PMID 33961781]; INA (BioGRID) [PMID 33961781]; INS (IntAct/DIP/BioGRID/HPRD) [PMID 11145591, 17051221, 29273204]; ISCA1 (BioGRID) [PMID 33961781]; JUN (IntAct) [PMID 25609649]; KRTAP13-2 (BioGRID) [PMID 33961781]; LDHA (BioGRID) [PMID 26344197]; LDHB (BioGRID) [PMID 26344197]; LIME1 (IntAct/BioGRID) [PMID 28514442]; LINC01600 (BioGRID) [PMID 33961781]; LOXL2 (BioGRID) [PMID 31409639]; LRRK2 (IntAct) [PMID 31046837]; LURAP1 (BioGRID) [PMID 33961781]; LYPD6B (BioGRID) [PMID 33961781].
IDE interacts with LYRM1 (BioGRID) [PMID 27499296]; LYRM4 (BioGRID) [PMID 27499296]; MBP (IntAct/BioGRID) [PMID 28514442, 33961781]; MIA2 (IntAct/BioGRID) [PMID 28514442, 33961781]; MRM2 (BioGRID) [PMID 33961781]; MRPL42 (BioGRID) [PMID 33961781]; MTMR10 (BioGRID) [PMID 27432908]; MTMR14 (IntAct/BioGRID) [PMID 27432908, 27880917]; NAPRT (BioGRID) [PMID 26344197]; NCBP2 (IntAct) [PMID 26382858]; NEFL (BioGRID) [PMID 33961781]; NEFM (BioGRID) [PMID 33961781]; NEK8 (IntAct/BioGRID) [PMID 32707033]; NES (IntAct/BioGRID) [PMID 21185309, 26496610, 33961781]; NHLRC2 (BioGRID) [PMID 31594818]; NIBAN2 (BioGRID) [PMID 35831314]; NIT1 (BioGRID) [PMID 27499296]; NR3C1 (BioGRID) [PMID 8051160, 31182584]; NRAS (BioGRID) [PMID 35831314]; NSF (BioGRID) [PMID 35831314]; NSFL1C (BioGRID) [PMID 26389662, 35552390]; NTRK1 (BioGRID) [PMID 25921289]; OGT (BioGRID) [PMID 35831314]; OPA3 (BioGRID) [PMID 27499296]; P3H3 (IntAct/BioGRID) [PMID 28514442, 33961781].
IDE interacts with PAFAH1B2 (BioGRID) [PMID 26344197]; PAK5 (BioGRID) [PMID 27499296]; PAPSS1 (BioGRID) [PMID 35831314]; PAWR (BioGRID) [PMID 22863883]; PDPK1 (BioGRID) [PMID 35831314]; PEX5 (BioGRID) [PMID 20178365]; PHF7 (IntAct/BioGRID) [PMID 28514442, 33961781]; PPCS (BioGRID) [PMID 26344197]; PPM1K (BioGRID) [PMID 27499296]; PRKCD (BioGRID) [PMID 35831314]; PRKN (BioGRID) [PMID 35509820]; PRMT3 (BioGRID) [PMID 22863883]; PROK1 (BioGRID) [PMID 33961781]; PRR27 (BioGRID) [PMID 33961781]; PSME1 (BioGRID) [PMID 35831314]; PTEN (BioGRID) [PMID 28675297, 30649986]; PUS1 (BioGRID) [PMID 22863883]; PUS7 (BioGRID) [PMID 22863883]; RPE (BioGRID) [PMID 26344197]; RPGR (IntAct/BioGRID) [PMID 28514442, 33961781]; SAXO4 (IntAct/BioGRID) [PMID 28514442, 33961781]; SCAF8 (BioGRID) [PMID 33961781]; SCLY (BioGRID) [PMID 26344197]; SEC31A (BioGRID) [PMID 35831314]; SF3B2 (BioGRID) [PMID 35831314].
IDE interacts with SH2D4A (BioGRID) [PMID 35831314]; SHMT1 (BioGRID) [PMID 22863883]; SHMT2 (BioGRID) [PMID 22863883]; SIRT4 (IntAct/BioGRID) [PMID 17715127, 25525879, 30649986]; SLURP1 (BioGRID) [PMID 33961781]; SMNDC1 (BioGRID) [PMID 33961781]; SOX2 (IntAct/BioGRID) [PMID 34591642, 34732716]; SPINK14 (BioGRID) [PMID 33961781]; SPINK2 (IntAct/BioGRID) [PMID 28514442, 33961781]; SPINK7 (IntAct/BioGRID) [PMID 28514442, 33961781]; SPRYD4 (BioGRID) [PMID 27499296]; STAT1 (BioGRID) [PMID 22863883]; STAT3 (BioGRID) [PMID 26344197]; SUGT1 (BioGRID) [PMID 35831314]; TAF1 (BIND) [PMID 12808131]; TAFA3 (IntAct/BioGRID) [PMID 28514442, 33961781]; TBC1D15 (BioGRID) [PMID 22863883]; TENT5C (BioGRID) [PMID 32963011]; THOP1 (BioGRID) [PMID 26344197, 35831314]; TINAG (IntAct/BioGRID) [PMID 28514442, 33961781]; TNFRSF18 (BioGRID) [PMID 33961781]; TP53 (BioGRID) [PMID 32807901]; TRIM67 (BioGRID) [PMID 36215168]; TSSC4 (IntAct/BioGRID) [PMID 28514442, 33961781]; UBC (BioGRID) [PMID 21185309].
IDE interacts with UCHL5 (BioGRID) [PMID 21800051]; UQCRC2 (BioGRID) [PMID 26344197]; VIM (IntAct/BioGRID) [PMID 28514442, 33961781]; VWCE (IntAct/BioGRID) [PMID 28514442, 33961781]; XPNPEP3 (BioGRID) [PMID 27499296]; YTHDF3 (BioGRID) [PMID 33961781]; ZBTB18 (IntAct) [PMID 35800763]; ZDHHC5 (IntAct) [PMID 31402609]; ZRANB1 (BioGRID) [PMID 35944360].